microRNA set: AACCCUA
Species: Homo sapiens
Database: miEAA, miRBase Seed family mature

microRNAs (1):
- hsa-miR-652-5p
